# abnormal glycerophosphocholine level

Organism: Mus musculus
Source: Mouse Genome Informatics, Mammalian Phenotype annotations of single-gene genotypes

any anomaly in the amount of the glycerol phosphate ester of a phosphocholine, one of two major forms of choline storage (the other is phosphocholine) in the cytosol

Genes whose perturbation gives this phenotype (1):
- Slc25a48 (solute carrier family 25, member 48): Slc25a48<em1(IMPC)J>/Slc25a48<em1(IMPC)J> PMID:39111307

Identifier: MP:0021129
Parent terms: is a abnormal phospholipid level
